Easy fatigability
Homo sapiens, Human Phenotype Ontology gene annotations

Increased susceptibility to fatigue.

Identifier: HP:0003388
Parent terms: is a Functional motor deficit; is a Abnormal nervous system physiology

Genes with this phenotype in their diseases (98):
- TPM3 (tropomyosin 3): Cap myopathy (ORPHA:171881, occasional); Congenital fiber-type disproportion myopathy (ORPHA:2020, frequent)
- MUSK (muscle associated receptor tyrosine kinase): congenital myasthenic syndrome 4C (OMIM:608931); congenital myasthenic syndrome 9 (OMIM:616325, 7/7)
- TWNK (twinkle mtDNA helicase): Autosomal dominant progressive external ophthalmoplegia (ORPHA:254892, occasional)
- DOK7 (docking protein 7): congenital myasthenic syndrome 10 (OMIM:254300)
- MBTPS1 (membrane bound transcription factor peptidase, site 1): cataract, alopecia, oral mucosal disorder, and psoriasis-like syndrome (OMIM:621252, 1/1)
- MYPN (myopalladin): Cap myopathy (ORPHA:171881, occasional)
- AGK (acylglycerol kinase): Sengers syndrome (OMIM:212350)
- FKBP14 (FKBP prolyl isomerase 14): Kyphoscoliotic Ehlers-Danlos syndrome due to FKBP22 deficiency (ORPHA:300179, frequent)
- ALG2 (ALG2 alpha-1,3/1,6-mannosyltransferase): Congenital myasthenic syndrome with glycosylation defect (ORPHA:353327, occasional)
- NFE2L2 (NFE2 like bZIP transcription factor 2): immunodeficiency, developmental delay, and hypohomocysteinemia (OMIM:617744, 1/4)
- HNRNPK (heterogeneous nuclear ribonucleoprotein K): Neurodevelopmental disorder-craniofacial dysmorphism-cardiac defect-skeletal anomalies syndrome due to a point mutation (ORPHA:453504, occasional); Neurodevelopmental disorder-craniofacial dysmorphism-cardiac defect-skeletal anomalies syndrome due to 9q21.3 microdeletion (ORPHA:352665, occasional)
- SDHB (succinate dehydrogenase complex iron sulfur subunit B): Isolated succinate-CoQ reductase deficiency (ORPHA:3208, frequent)
- SLC25A1 (solute carrier family 25 member 1): myasthenic syndrome, congenital, 23, presynaptic (OMIM:618197, 3/3)
- LIG3 (DNA ligase 3): Mitochondrial neurogastrointestinal encephalomyopathy (ORPHA:298, frequent)
- HSPB3 (heat shock protein family B (small) member 3): neuronopathy, distal hereditary motor, type 2C (OMIM:613376, 1/2)
- CCN6 (cellular communication network factor 6): Progressive pseudorheumatoid dysplasia (ORPHA:1159, frequent)
- NAA60 (N-alpha-acetyltransferase 60, NatF catalytic subunit): Bilateral striopallidodentate calcinosis (ORPHA:1980, occasional)
- RRP12 (ribosomal RNA processing 12 homolog): Bilateral striopallidodentate calcinosis (ORPHA:1980, occasional)
- SDHA (succinate dehydrogenase complex flavoprotein subunit A): Isolated succinate-CoQ reductase deficiency (ORPHA:3208, frequent)
- TMEM126B (transmembrane protein 126B): mitochondrial complex I deficiency, nuclear type 29 (OMIM:618250)
- CASQ1 (calsequestrin 1): myopathy due to calsequestrin and SERCA1 protein overload (OMIM:616231)
- MICU1 (mitochondrial calcium uptake 1): proximal myopathy with extrapyramidal signs (OMIM:615673, 1/13)
- POLG2 (DNA polymerase gamma 2, accessory subunit): Autosomal dominant progressive external ophthalmoplegia (ORPHA:254892, occasional)
- JAK2 (Janus kinase 2): Primary myelofibrosis (ORPHA:824, occasional)
- STIM1 (stromal interaction molecule 1): myopathy, tubular aggregate, 1 (OMIM:160565)
- CDH23 (cadherin related 23): Prolactinoma (ORPHA:2965, frequent); TSH-secreting pituitary adenoma (ORPHA:91347, frequent)
- CWF19L1 (CWF19 like cell cycle control factor 1): autosomal recessive spinocerebellar ataxia 17 (OMIM:616127, 1/1)
- PYROXD1 (pyridine nucleotide-disulphide oxidoreductase domain 1): myofibrillar myopathy 8 (OMIM:617258)
- COLQ (collagen like tail subunit of asymmetric acetylcholinesterase): Synaptic congenital myasthenic syndrome (ORPHA:98915, occasional); congenital myasthenic syndrome 5 (OMIM:603034)
- SURF1 (SURF1 cytochrome c oxidase assembly factor): Charcot-Marie-Tooth disease type 4K (OMIM:616684)
- ACTA1 (actin alpha 1, skeletal muscle): Congenital fiber-type disproportion myopathy (ORPHA:2020, frequent)
- SLC25A4 (solute carrier family 25 member 4): Autosomal dominant progressive external ophthalmoplegia (ORPHA:254892, occasional); mitochondrial DNA depletion syndrome 12B (cardiomyopathic type), autosomal recessive (OMIM:615418, 2/2)
- TRU-TCA1-1 (tRNA-SeC (anticodon TCA) 1-1): thyroid hormone metabolism, abnormal, 3 (OMIM:620198, 1/1)
- XPR1 (xenotropic and polytropic retrovirus receptor 1): Bilateral striopallidodentate calcinosis (ORPHA:1980, occasional)
- POLG (DNA polymerase gamma, catalytic subunit): Autosomal dominant progressive external ophthalmoplegia (ORPHA:254892, occasional); Mitochondrial neurogastrointestinal encephalomyopathy (ORPHA:298, frequent)
- DNM2 (dynamin 2): autosomal dominant centronuclear myopathy (OMIM:160150)
- SYT2 (synaptotagmin 2): congenital myasthenic syndrome 7 (OMIM:616040, 4/10); myasthenic syndrome, congenital, 7B, presynaptic, autosomal recessive (OMIM:619461, 2/7)
- CHRND (cholinergic receptor nicotinic delta subunit): congenital myasthenic syndrome 3B (OMIM:616322, 1/1); congenital myasthenic syndrome 3A (OMIM:616321, 1/1)
- MPL (MPL proto-oncogene, thrombopoietin receptor): Primary myelofibrosis (ORPHA:824, occasional)
- MTMR14 (myotubularin related protein 14): autosomal dominant centronuclear myopathy (OMIM:160150)
- GMPPB (GDP-mannose pyrophosphorylase B): Congenital myasthenic syndrome with glycosylation defect (ORPHA:353327, occasional); GMPPB-related limb-girdle muscular dystrophy R19 (ORPHA:363623, occasional)
- TGFB1 (transforming growth factor beta 1): Camurati-Engelmann disease (OMIM:131300, 36/76)
- CMPK2 (cytidine/uridine monophosphate kinase 2): Bilateral striopallidodentate calcinosis (ORPHA:1980, occasional)
- DPAGT1 (dolichyl-phosphate N-acetylglucosaminephosphotransferase 1): Congenital myasthenic syndrome with glycosylation defect (ORPHA:353327, occasional)
- HACD1 (3-hydroxyacyl-CoA dehydratase 1): Congenital fiber-type disproportion myopathy (ORPHA:2020, frequent)
- KICS2 (KICSTOR subunit 2): autosomal recessive intellectual developmental disorder 83 (OMIM:621100, 1/7)
- BAG3 (BAG cochaperone 3): myofibrillar myopathy 6 (OMIM:612954, 1/3)
- PRKAR1A (protein kinase cAMP-dependent type I regulatory subunit alpha): Familial atrial myxoma (ORPHA:615, frequent)
- SLC20A2 (solute carrier family 20 member 2): Bilateral striopallidodentate calcinosis (ORPHA:1980, occasional)
- MGME1 (mitochondrial genome maintenance exonuclease 1): Progressive external ophthalmoplegia-myopathy-emaciation syndrome (ORPHA:352447, frequent); mitochondrial DNA depletion syndrome 11 (OMIM:615084)
- NTN1 (netrin 1): Familial congenital mirror movements (ORPHA:238722, frequent)
- PPP2R5C (protein phosphatase 2 regulatory subunit B'gamma): Houge-Janssens syndrome 4 (OMIM:621185, 1/1)
- LAMB2 (laminin subunit beta 2): Synaptic congenital myasthenic syndrome (ORPHA:98915, occasional)
- SDHD (succinate dehydrogenase complex subunit D): Isolated succinate-CoQ reductase deficiency (ORPHA:3208, frequent)
- PACSIN3 (protein kinase C and casein kinase substrate in neurons 3): congenital myopathy 27 (OMIM:621343, 3/3)
- SCN4A (sodium voltage-gated channel alpha subunit 4): congenital myasthenic syndrome 16 (OMIM:614198, 1/1)
- SELENON (selenoprotein N): Congenital fiber-type disproportion myopathy (ORPHA:2020, frequent)
- RRM2B (ribonucleotide reductase regulatory TP53 inducible subunit M2B): Autosomal dominant progressive external ophthalmoplegia (ORPHA:254892, occasional); Mitochondrial neurogastrointestinal encephalomyopathy (ORPHA:298, frequent)
- CHRNE (cholinergic receptor nicotinic epsilon subunit): congenital myasthenic syndrome 4C (OMIM:608931); congenital myasthenic syndrome 4B (OMIM:616324); congenital myasthenic syndrome 4A (OMIM:605809)
- DNAL4 (dynein axonemal light chain 4): Familial congenital mirror movements (ORPHA:238722, frequent)
- RYR1 (ryanodine receptor 1): Central core disease (ORPHA:597, frequent); Congenital myopathy with myasthenic-like onset (ORPHA:424107, frequent)
- MYORG (myogenesis regulating glycosidase): Bilateral striopallidodentate calcinosis (ORPHA:1980, occasional)
- JAM2 (junctional adhesion molecule 2): Bilateral striopallidodentate calcinosis (ORPHA:1980, occasional)
- MYL2 (myosin light chain 2): Congenital fiber-type disproportion myopathy (ORPHA:2020, frequent)
- SLC18A3 (solute carrier family 18 member A3): congenital myasthenic syndrome 21 (OMIM:617239, 1/2)
- NARS2 (asparaginyl-tRNA synthetase 2, mitochondrial): combined oxidative phosphorylation defect type 24 (OMIM:616239, 1/2)
- FEM1B (fem-1 homolog B): neurodevelopmental disorder with behavioral, ear, and skeletal abnormalities (OMIM:621263, 1/1)
- SLC25A42 (solute carrier family 25 member 42): metabolic crises, recurrent, with variable encephalomyopathic features and neurologic regression (OMIM:618416, 1/1)
- COL13A1 (collagen type XIII alpha 1 chain): Synaptic congenital myasthenic syndrome (ORPHA:98915, occasional)
- CHST11 (carbohydrate sulfotransferase 11): osteochondrodysplasia, brachydactyly, and overlapping malformed digits (OMIM:618167, 2/3)
- LDHA (lactate dehydrogenase A): Glycogen storage disease due to lactate dehydrogenase M-subunit deficiency (ORPHA:284426, frequent)
- TET2 (tet methylcytosine dioxygenase 2): Primary myelofibrosis (ORPHA:824, occasional)
- PNPLA2 (patatin like domain 2, triacylglycerol lipase): neutral lipid storage myopathy (OMIM:610717); Neutral lipid storage disease with myopathy (ORPHA:98908, frequent)
- PDGFB (platelet derived growth factor subunit B): Bilateral striopallidodentate calcinosis (ORPHA:1980, occasional)
- KCNK3 (potassium two pore domain channel subfamily K member 3): developmental delay with sleep apnea (OMIM:621402, 2/2)
- CHRNA1 (cholinergic receptor nicotinic alpha 1 subunit): myasthenic syndrome, congenital, 1B, fast-channel (OMIM:608930, 2/2)
- GFPT1 (glutamine--fructose-6-phosphate transaminase 1): congenital myasthenic syndrome 4C (OMIM:608931); congenital myasthenic syndrome 12 (OMIM:610542); Congenital myasthenic syndrome with glycosylation defect (ORPHA:353327, occasional)
- AGRN (agrin): congenital myasthenic syndrome 8 (OMIM:615120)
- ALG14 (ALG14 UDP-N-acetylglucosaminyltransferase subunit): Congenital myasthenic syndrome with glycosylation defect (ORPHA:353327, occasional)
- MAP3K20 (mitogen-activated protein kinase kinase kinase 20): Congenital fiber-type disproportion myopathy (ORPHA:2020, frequent); myopathy, centronuclear, 6, with fiber-type disproportion (OMIM:617760, 1/5)
- MEN1 (menin 1): Prolactinoma (ORPHA:2965, frequent)
- PFKM (phosphofructokinase, muscle): glycogen storage disease VII (OMIM:232800, 1/1)
- TDP2 (tyrosyl-DNA phosphodiesterase 2): spinocerebellar ataxia, autosomal recessive 23 (OMIM:616949)
- GTPBP3 (GTP binding protein 3, mitochondrial): Combined oxidative phosphorylation defect type 23 (ORPHA:444013, occasional)
- CHRNB1 (cholinergic receptor nicotinic beta 1 subunit): congenital myasthenic syndrome 2A (OMIM:616313, 1/1)
- RAPSN (receptor associated protein of the synapse): congenital myasthenic syndrome 11 (OMIM:616326, 4/4)
- TPM2 (tropomyosin 2): Cap myopathy (ORPHA:171881, occasional); Congenital fiber-type disproportion myopathy (ORPHA:2020, frequent)
- ISCU (iron-sulfur cluster assembly enzyme): hereditary myopathy with lactic acidosis due to ISCU deficiency (OMIM:255125, 1/1)
- AIP (AHR interacting HSP90 co-chaperone): Prolactinoma (ORPHA:2965, frequent)
- POMT1 (protein O-mannosyltransferase 1): autosomal recessive limb-girdle muscular dystrophy type 2K (OMIM:609308); POMT1-related limb-girdle muscular dystrophy R11 (ORPHA:86812, occasional)
- CALR (calreticulin): Primary myelofibrosis (ORPHA:824, occasional)
- NEB (nebulin): nemaline myopathy 2 (OMIM:256030, 1/7)
- TYMP (thymidine phosphorylase): Mitochondrial neurogastrointestinal encephalomyopathy (ORPHA:298, frequent)
- PDGFRB (platelet derived growth factor receptor beta): Bilateral striopallidodentate calcinosis (ORPHA:1980, occasional)
- RAD51 (RAD51 recombinase): Familial congenital mirror movements (ORPHA:238722, frequent)
- ITGA7 (integrin subunit alpha 7): Congenital fiber-type disproportion myopathy (ORPHA:2020, frequent)
- SDHAF1 (succinate dehydrogenase complex assembly factor 1): Isolated succinate-CoQ reductase deficiency (ORPHA:3208, frequent)
- DCC (DCC netrin 1 receptor): Familial congenital mirror movements (ORPHA:238722, frequent)
